Organism: Homo sapiens
Source: Harmonizome dataset TISSUES Text-mining Tissue Protein Expression Evidence Scores (part 2 of 2)
Set type: tissue
Association: protein-tissue associations from automated text-mining of biomedical literature
Measurement: association by text-mining

Genes, continued:
KLF12 MTNR1A PLCH2 CPLX1 AGPS GALK2 CPNE6 BCLAF1 CRHR1 SLC12A8 LYPLAL1 AFM KCNC3 SLC24A4 HMGN1 KLF7 SLC30A7 TACR2 PXDN MAF1 TFPI2 ATP2A3 PRR4 ACAD9 PGPEP1
WIPI1 NPRL3 PIGR PILRA CYYR1 AQP10 MIRLET7C TFPT PARG ZNF703 RAB12 TFAP2B RNASE7 AFTPH LTA4H CLDN2 IQSEC3 LAMTOR2 DDIT4 BCAP29 ELF3 CHKB RCOR1 CEND1 MTNR1B
SLC38A1 MYCN CLEC2A TNFSF18 AFAP1 CIITA KLF13 KIRREL1 EPCAM SOD3 C3orf18 IPO5 ALS2CL TSPAN10 SYT2 NLK CAPN10 PPP2R1B ITGA1 KLF3 MVP G3BP1 PIKFYVE ERC2 ELK1
ARHGEF19 ZMIZ2 PLXNA3 GPR139 HIVEP1 KLF8 PRX CPNE8 NLN CXADR ABCF3 ZC3H11A FABP12 KCNH5 GPM6A PPP2R2B FCGRT MEGF11 BIN3 SP9 PI15 BDKRB2 HYAL3 EI24 SALL3
OLFML3 HSPB1 MYRF CHRM4 CNTN6 ELF5 OSR2 SLC19A1 RDH16 SV2C ESRRB AHNAK STX8 PSMD6 PPP2R1A FECH LMAN1 FCN1 WRNIP1 UBE2D2 CDK1 ABCF1 SRP72 NLRP1 DXO
CCND3 UBE2A SULF1 KCNJ4 PDE11A PIAS3 SHC3 GATAD1 ACADSB TLR7 NADSYN1 PHRF1 BDKRB1 PRKCA ASH1L TXNRD1 OPLAH SLC22A7 PPL PREX2 WDR13 IQSEC1 MIR31 TFEC PAGE5
COX8A DDX53 GSTO1 NUPR1 CLDN20 BLM TM9SF1 WNT6 WDR20 MIR211 CHRM5 TBATA COL9A3 HGSNAT FAM161B LTB4R SAP30L FCN3 DMTN MYO5B NR2F1 ACACB NEUROG1 MORF4 LYPD2
TMEM74 KLF11 ABCB10 HMBS NRBF2 GPD1L ITIH2 SDHAF2 SLC25A33 DCC TSPAN1 GPX3 HSD11B1 VDAC2 VMO1 PDE10A FCN2 UBE2B NUFIP2 DOCK1 EHF RABL2A RABL2B HRH3 CPSF6
PSEN2 CAMK2A KIFC3 MEGF10 CCDC80 AQP7 ACKR5 RSPO4 MYRIP TFE3 LRRN4 ACADM NOD2 KRT74 PROX2 MSRB3 TFR2 DRAM1 MIRLET7B FAT3 HNRNPR NLE1 CMC1 NLGN3 CAPN14
PITPNA CRIM1 ATL2 PLA2G5 CHRNA6 C11orf40 RAB11A PRKRA RBPMS2 NDE1 ADRA1B ABCF2 SUSD2 GPANK1 SULF2 TGIF1 UCN DYNLT4 KYAT3 LDB2 NGEF EAF2 UBE2E3 COMT OXR1
PGLYRP2 GRIN3A BLTP1 ACIN1 IMPA1 ABCB7 RAB5A CNRIP1 CBX5 YWHAG IRX1 SYCN AGK CACNA1G KIAA0586 RAB28 RPSA DDO TESK1 ESCO1 RBBP9 WSB2 SDHD AMHR2 HOXA5
FYRD1 SLC37A2 CNDP2 AMT HCAR2 DDX39A SAV1 SNPH SERPINA3 B4GALT4 CLEC7A GRK3 PDZD4 BEX1 TNFSF4 STK33 GTSE1 SLC30A10 BNIP3L FKBP5 PTRH2 ADNP FGFRL1 RAB3C MYLK3
ANAPC16 FOXJ3 CLTC KRT71 HPS1 CASP4 ERP29 HMGA1 MT1B CST1 CPT1C RIPK2 BCAR1 BAG3 MFAP2 SPON2 ANKRD1 EFNB3 FGFBP1 IRX5 PTPRK SH3PXD2B SEMG1 RND1 IRF8
DDX1 IGHA2 COL11A2P1 SAP30 KRT72 SRP68 KCNH6 PCDH17 ABCA12 PCYT1A FKBP4 CHRDL2 ARHGEF25 COL15A1 FABP3 PTMS PHYHIP SEMA7A CTXN1 SKP2 CBX3 NDRG1 MPHOSPH9 CHAC1 OTOR
ELSPBP1 DSG3 KIF4A SLCO2A1 MIXL1 GAS7 GPR18 VAPA UBA52 MT2A MT1A ZNF699 BNC1 CLIC1 HAPLN4 SLC15A4 CTSE ANO3 PCSK2 COL9A1 PRSS50 LAD1 IRF1 HTRA3 EIF4EBP1
YBX3 SLC26A2 CNDP1 RACK1 KDM5B CDON SPINK2 GCLM PDCD1LG2 ACOX3 CCNE1 ALAS2 DHRS4 FBXL15 GDF15 NPC1L1 KLF5 SCGB1D1 SHBG CLDN12 BCAR3 SMARCD3 SAFB GRAP2 YWHAB
HMGN2 ABCA7 NQO1 IRF3 BFSP1 ACVR2A ANO8 SLC38A4 RALGDS LAMA5 CDV3 UBE2G2 WNT8A NPHS1 SMPD3 TLR10 ZNF365 APLP2 RBFOX1 SDC3 MESP1 SLC6A17 IGF2-AS CLDN10 HRH1
PLA2G12B NMNAT2 PRDM8 TOP1 KCNQ5 PHLPP2 FADS2 PPOX GGTLC2 MED27 UPK1B RABGAP1 GPR137B H3-4 MYH11 PSD4 PEX7 CORO1B NCKAP1 CNIH2 RBM39 ACER3 DYNLL2 TNPO1 PINK1
CTSH SELENOI SP6 NKG7 TDRD7 FDFT1 TBX22 NLRX1 HAT1 ACOT7 ANLN GSTM3 CASS4 LRRC4 KREMEN1 ARL4D MAP1LC3B2 DISP3 NCS1 CDH9 UCP3 MIR222 DDX47 ABCE1 PDAP1
PRDX3 ETFA SUFU ZFP36 TECR CEPT1 SLC23A2 MYH10 RAB3B METTL3 MIR22 HMGB3 BTG3 ACER2 SLC39A2 FASN SPPL3 OGA MIR214 LIPA MGST2 CELF1 HSD17B10 GADD45B HDX
ETFB SLC8B1 RNH1 NDN NUTM1 NR2F2 MIR133B TMOD4 SFTA2 PSME3 GPR17 KLF9 CLIC6 TFG NTNG2 MIR10B WDR11 DOCK5 PIK3R1 CHKA ALOX12 SLC15A3 ATG101 RPL30 ELOVL1
TPR WNT9A NMT2 UNC45B VANGL2 ERBB4 MKLN1 GPR84 MXD1 GUCY1A1 PDE1B SYNRG UPK3B CA5A FOXL1 CAMK4 TMEFF2 ZMYM5 BIRC6 CASR ITM2B SMTN GALK1 NLRP4 SLK
TFEB NKX3-1 ANOS1 LOXL3 GPAM MBNL2 SCD5 HS6ST3 TARDBP HPCA KRT24 RPS6 SOSTDC1 MYBPC1 CAPRIN2 PLAAT4 VIL1 MCM2 C1QC TAGLN RTN1 MBNL1 NLGN1 AMIGO3 MYH3
PTER SRD5A1 PMM1 PRF1 ABCC3 CPOX STAU1 KANK1 MYOM2 JAKMIP1 XRCC1 ERV3-1 SLC7A14 PTP4A3 WNT16 WNT10B NDUFA1 PCDH18 ULBP2 SPATA4 KIN SORL1 ABCG8 SLC30A8 TNFRSF6B
TAX1BP1 RARB HADH MIR17 NUP50P1 RPL21 HOXA1 PCDH9 TET1 SHOX2 B3GALT4 TAF1L PABPN1 LMBR1L TMEM182 HLX PIK3R4 LIMD2 TNFRSF18 NUP50 POU3F2 TFPI PDZRN3 DNM3 ME2
BMP3 TBP OFD1 CMAS GSTM2 ZFP3 CCL15 MAP4K4 HEXB ABHD6 MIR26B SLC12A6 CYP2C9 UBE2E2 ADRA2C HERC1 ABCC1 PPP1R17 PITPNM3 KSR1 SHQ1 NFIB JAM2 MRPL13 SLC2A14
ME1 FREM3 MCRIP2 NPDC1 ZP2 MS4A3 NUDT6 SYNJ1 MYL9 MMP17 GNA14 MARVELD3 TEN1 PLEC GGH UCN3 PYDC1 SCGB2A1 PPP3R2 MT4 BSX CDH10 CCNE2 SNU13 DNASE1
PNPLA6 KCNA6 NFATC3 LMNB1 NR0B1 ARL13B ERAP2 HNRNPA1 MINK1 AMOT ASXL1 KLF1 NPR2 CYP26B1 NPAT UBE2D4 MED14 CRTC3 ATG3 ESD LMX1B EYA1 ATG14 CAPN1 TEF
SGIP1 RNASE2 CD63 LSS NEUROD6 DGAT1 KCTD5 ERC1 BRWD3 SSPN PDLIM1 HIF3A SRSF4 TMEM132D MYC RGN ARHGEF11 MYH15 PHF20 LHX5 NDST2 VSIG4 GAMT DCD MYL1
JAG2 CLDN18 SLC7A3 ME3 TAS1R1 MAP2K5 TBX4 RAP1A RPLP2 KCNH8 STAP1 ATP2A1 PEAR1 C1QTNF6 NCOA6 HOXD11 UBE2E1 LDHC CRTAP KCNC4 CDK9 UBE2T ZNF346 GCH1 MC5R
ID1 CXCR5 CPEB3 MIA3 MATN1 KCNJ9 PRKG1 SUMO2 CCT3 PRP4K TTC21B ACVR1 HMX2 VRK2 UBE2G1 HCN3 FABP9 RDH13 TLK1 APBA2 CD58 IFT38 VEGFD RECK P2RX4
HTR2A EPS15 MYO10 RNF123 ALAD TNXB ALDH7A1 SMARCA5 S100A8 TMPRSS11E ARTN OVOL2 TXNDC9 SIK2 SLC67A1 BAG2 MUSK PARL PLXNB3 CDH13 FTMT FAF2 P2RY6 FZD8 RSPO1
EXT1 EP300 BPI GTF2B DOCK4 SNAI1 TGM5 STK4 PCDH10 ACVR1B DZIP1 SLC22A9 KCNIP4 HSPA6 HBG2 ERCC2 GDF11 ARHGDIA ANXA11 WNT5B SLC25A19 PLXNA2 ETNK1 TRPV3 CPNE4
NKX2-2 YAF2 SOX13 PYCR2 TPM3 ZEB2 HDAC3 PLA2G12A HERC2 WDR19 PFKFB4 NAXE CAV3 NOTO AKR1D1 KLK15 DGKB MRTFB SETD1A NCK2 MAD2L2 GTF2IRD1 CLDN14 SERPINF2 KLF2
DGKG SHROOM2 PASK SLC7A9 ITGB5 TGFBR3 HDGF HNRNPDL ISOC1 GRK2 RAB43 ARSI PLTP ATN1 CST5 NR1D1 DPYSL2 NAA50 PDXK TIMP4 EXOC5 MIOX CDK8 KRT75 PITPNB
ALS2 ELOVL6 TOP3A MYOG ICA1 VPS13D CALY LMTK2 IRAK1 LHX4 RGS5 HPS5 FPR2 TAF1 BACE2 GCAT PISD DOCK11 ATOH8 PTK7 SEPTIN4 SALL4 DGKD NKX1-1 NMS
PPIG ITGB6 YY1 AK1 VIPR2 SLC12A2 CSRP3 GAS1 PARD6B GPC6 SMUG1 ADAM23 IFNGR1 CA13 CCDC27 ELK4 VPS35 TPST2 HNRNPC SMYD1 CD1E FUT3 MYL4 DOK3 KLRC3
CKMT2 NLRC5 HERPUD1 FBLL1 SOX14 IL6R SLC7A2 PPCDC IKZF4 NECTIN3 CNBP FOXI2 PPP5C GUCY1B1 SLC25A13 IGSF8 NEUROD2 ATP2A2 ANO6 MYL3 PDE1C TRIM21 TRPM7 ABCA2 NME1-NME2
FBXO11 NOL9 PLXNB1 CYP2R1 ENPEP ITGB7 SPDEF NOD1 CHRNB2 IL17RC SMOC1 COASY POU3F4 ZC3H12D LIG1 SIN3B TMEM9 MRPL49 AACS PENK APOH SERAC1 MASP2 TADA3 MED4
CLMN MYL2 FKBP10 YBX1 DMRT1 CAPS RPH3A MSMO1 CCNG1 MYH4 MASP1 GALT MYOM1 ENO3 MYH9 HPS6 BNIP3 SNW1 ORC3 UNC13A TNFRSF10D OSGEP CREBBP GYG1 SGCD
INPPL1 MYH7 ELL XRCC6 TSLP CDK5RAP1 PPP3CB OXSM CENPE POMP EML1 LGALS3BP NEK7 PTGER2 HEXD XPNPEP1 HLA-DQB2 MAGEA3 PIP5K1C CBR1 PRKCB HOXB1 RPS6KA1 TCTA S100A7
MYH8 BMPR1B MYF5 TNPO2 INSC TMC8 EMCN NACA3P LONP1 COIL MUSTN1 DOCK2 C1QA C1R FOXL2 SCN4B NBAS MYO1E HAPLN1 ARHGEF16 MYO1C MIRLET7D S1PR3 KIRREL2 FOXRED1
TMTC1 SLC39A5 CYP24A1 EMX2 SYBU BANK1 DMBT1 RO60 LHCGR ERVW-1 ARNT MIR191 NBPF1 NFYB H1-1 PFKP MYBL1 ASNS SYT17 EEF1A1P6 TXNL4B SPTLC2 RPIA SCYL1 VGLL3
TRAPPC10 CTHRC1 SLC30A5 LPAR4 CPA4 RNF138 PAOX ADORA2B DTNBP1 RAB22A SUMF1 OLIG1 DEFA3 CHRM1 IRAG2 CLNS1A FMN2 JCHAIN MYL11 RAET1L WARS1 RNASE3 CPA2 ECEL1 UACA
NACA BAMBI RAB13 XRN2 SEPTIN7 SETX LRRC25 PSMD1 HPS3 MAML1 STAT4 PGM1 CD3E CA5B VPS39 MTHFD2 PROM2 TRIM15 BMP10 TRIM10 MIR15B HRH2 ABCG4 TFF2 NEBL
SLC25A37 LEMD3 CASP14 MIR98 S100A1 PGRMC1 CHRNE NEB SMARCC2 APLNR PML COL4A5 MYH2 TFF1 ORM1 SLC13A3 TENT2 CAVIN1 TRIM26 C5 AMIGO2 FGL2 CRTC1 ADAMTS17 PNMA6A
CTF1 TNPO3 SDCBP AJAP1 ALG8 ACRBP TUBGCP4 CLDN6 DSPP WASH7P SPTBN5 CLEC18A SP3 DEFB103A WASHC1 PTPRS STIM2 MPP3 PPM1A P3H2 MAML2 VAMP5 WASH6P APEX2 NRDC
SLC25A26 NFYA CARD8 GATC SCPEP1 PAX1 CHIT1 HOXA11 NOL3 ASB2 METAP2 UNC13B SPRED1 WDR81 ABCB4 ARF4 KIF2A TBX18 ZNF22 DAXX CLPTM1 B9D2 FOXF2 CLCN1 FAT2
KLK13 DCAF12 PTGER1 AMH NGDN SREBF2 SH3GL2 CARM1 ST3GAL2 PQBP1 NFIA OAZ1 SLCO4A1 GPSM1 SFTPC PARVA EFEMP2 IL4I1 MAP4K5 HADHB FNDC3B C12orf57 EHMT1 KIF16B JDP2
DNAJC5B ARFGAP3 PRKD3 CKM TGIF2 MMP19 LEFTY2 CACNA1D DOCK8 TUBA8 DEFB103B PLK4 ATP2B4 PDHB CHMP2B PCDH7 NAGA CAPN3 HIBCH CXCL13 SCGB2A2 AP3B1 RRM2B FABP5 CLDN4
GIT1 PEX10 LPAR2 CNTNAP4 CALCB ANKHD1 GC RABAC1 MYBPC2 PHLPP1 PYCR3 SRD5A2 CHIA ARL2BP TANK ELP4 MUC19 EML4 NADK KCNN3 DEK LPIN2 TEAD4 SMOC2 PRDM2
EIF2AK1 DTNB ARSD CBARP ZNF133 HMMR REXO1L1P SRD5A3 BARHL1 CYP11B1 RAB3GAP1 MEOX2 GATA1 PTGIR TBPL1 FAT4 ATF2 CDS2 DDAH2 PRKCG INPP5B ADGRB1 SLN SYNE1 ACOT1
DYNC2LI1 RTN4RL1 GABBR2 CTNNA2 NDUFC2 GRB7 GIPC1 GTF3A RXFP2 ACADVL TPD52L1 SPTBN2 ARID1B KLK3 NXPH4 AICDA FBL MCTS1 CYP27B1 TCERG1 GPR15 SMG6 LACTB PPP3R1 TEK
EFHC1 PLIN3 ANKH KRT9 ALMS1 CDC14A SLCO2B1 TAPBP STX18 SEMA4F WNT5A ARG2 KCNQ4 CYP21A2 ADIPOR2 FLCN BBS12 BAG6 CISD2 COL6A6 SCGB1A1 MTF1 TPO LMO3 TUBE1
GSTM5 SLC8A2 ARSL IKBKE MTR CTBS ADAMTS8 EFTUD2 CA7 CDC23 PMP22 LMNB2 S100A6 BBS7 CYP4F8 MIR107 LYN PICK1 APEH GPR55 SLC5A1 TBX3 SLC25A1 TNNT1 TNNT2
DCXR BTAF1 MYO15A ANTXR1 H3C13 H3C14 H3C15 ACOX1 CDC50B S100A9 PAFAH1B1 RNF2 GPR148 SP100 BASP1 NT5C2 PCDH1 ADAMTS1 GSTT4 BBS10 PDP1 EPAS1 GSTT1 GJA4 EPB41L5
RSAD2 MAPK13 NDUFS7 SLC50A1 LTBR SLC16A1 SHANK1 SIGIRR SGK1 HCCS PLBD2 FAM168A APOBEC3A FIG4 ADO NELL2 ZBTB20 DNAJC28 PHB1 DUX4L4 DUX4L9 CD109 VAMP8 ATP5PO SLC44A2
CRLF1 BMPR1A EIF4EBP3 EPHB6 COL6A3 MBD2 H1-3 KLRB1 DVL3 ENG TSKU BTRC MYH1 TBX2 BRAF FOXD3 ADIPOR1 SHF MYCBP HOXB7 MTA3 STIL CTSZ UROD NHEJ1
TMSB10 PAX9 MMP24 DNM1 TFIP11 RNASE1 JUNB AKAP17A SPTBN4 TRRAP CYP46A1 HTR1D CRTAC1 FOXJ1 TMPRSS6 SSB CHRM2 PDGFD PSAP ARRDC3 ADAMTSL3 FAM20C RADIL ARHGEF7 GOLGA2
FGF14 MARCKSL1 PIMREG CMKLR2 SPSB1 PLA2R1 AZGP1 EIF4E ABCA13 MARS2 CRHR2 RPL11 RAMP3 PDHX FOLH1 DNAJC5 ALYREF CCN6 LGMN PAM GOT1L1 ASRGL1 MARK2 CD74 SRPK1
FOXO1 NECTIN2 IGFBP7 CYB5A MPZL1 ADGRL3 PECR GH2 SLC3A1 PPY NKD1 THBD A1BG CPT1A CYP2C8 ACACA FAIM2 AKR1C1 SAMD7 WRN TBX1 HCFC1 POU5F1B ASPH ANGPTL3
COL14A1 TUFT1 GHSR RAPSN SNED1 MTO1 LMCD1 DLL3 SPINK5 ACTA1 OSCAR CD53 CTNNA1 CHMP4B IL13RA1 FBXL3 RTKN FGF16 FPR1 RGPD1 NR1I2 USF1 SMARCA4 CNN1 PKP3
LGR5 MTTP OAF GZMA C1QTNF12 RGS19 OMD CLCN7 UCK1 CCR1 RGS2 NOC2L SLC25A29 RHOJ UCKL1 TUBB4B CELF2 C19orf12 KHDRBS2 CD207 NUMA1 RAPGEF4 RHOB H2BC21 ANGPT4
SCO2 SMAD9 GNPTAB CD6 PPP1R14A UBE2L3 GRIP1 SPATA21 LPAR3 NAT10 STK3 SERPINA10 GIN1 SERPINB8 MOB4 SLC5A3 GNG13 PPA1 VPS33A SNAP91 PHB2 FZD6 ST3GAL1 GGCT PRDM1
PTAFR TMPRSS11D FDPS GDF2 SUCLA2 ELF1 STATH DPP9 IL2RA CARD10 FOXN1 NLRP10 RER1 ACTA2 NIN ESRP1 KLK8 MCM6 SLC6A7 PICALM CUL1 TBX21 H2AC14 H2AC7 GCNT4
H2AC12 CTTN H2AJ KLF15 PHKA2 TMEM216 GPRIN2 NINL APOBEC3B MACROH2A2 KIAA1549 AP1M2 POU2F3 MYBPC3 CTBP1 SLC22A6 PDE2A SLC25A21 MACF1 MYB AMPD3 H2AC17 CKS2 H2AB1 H2AB2
H2AZ2 UBE2K TOLLIP WNT11 TPP1 H2AC11 KRIT1 SPTAN1 SALL2 REV3L RAMP2 IFT80 GFI1 RAMP1 ALDH1B1 SLC35B2 AFDN SERPINA5 CRABP2 MUC2 RAB32 FOXO4 UHRF1 UCK2 STAT5B
RNASEL H2AC8 H2AC4 BNIP1 STARD3 CTDP1 GALR1 TNFRSF4 FICD THRSP CEP104 ZC3HC1 RTN2 MLX ERCC8 ETS1 LYST STK39 GNRHR2 IGKV3-20 IL27 USB1 CADM2 SEC31B CCN5
CRABP1 SLC28A1 THOP1 AP2M1 TGS1 CYP20A1 NKAP CD82 DYRK1A CSHL1 ABLIM2 KRT16 NLRP7 HAS1 FNBP1 ANPEP GP2 COL5A2 NDST1 PTPRA SUCLG1 SIVA1 SDHA SIGLEC10 LGR4
MKKS ZIC3 UNC5D PERP FZD10 MKX CALR APOBEC2 DNA2 AATF KIF23 DAB2IP TST IL33 FREM2 HES3 FLNB ASS1 GSTM1 FAXDC2 FANCB MLC1 CADM4 STAB2 PDCD10
GHRH FAM131C RCHY1 NTNG1 KMT2A DCLK1 FBLIM1 PIGB MACROH2A1 IFT172 SP8 TYMP DVL2 TIMM13 RASA1 MCHR1 SCRIB PPP2R5C FRMD6 GORASP2 RAPGEF1 HOPX S100A12 NKX2-5 PPP1CC
PBX2 ACVRL1 CD70 RORA GABPB1 TWIST2 NCOR1 PLEKHG4 TNFSF9 TIRAP JPT2 HSD17B4 POU5F1 CDKN2D NTRK3 TAF12 SSTR3 GGT2P PEMT SCN4A KDM6B MYH14 FBXO42 OPRK1 GHRL
PRSS22 ARHGAP31 FREM1 DHX40 STK26 TSPAN7 RPS3 HSD17B12 CKAP2 NRBP1 AKT3 METRN ST8SIA4 MID2 TNXA KRT20 MIPEP FGA SLC4A5 RESP18 RTN4RL2 UBE2I VAV3 FSHR CD48
LMO7 CNGA2 SCNN1D POU3F1 RPGRIP1L ARHGEF15 TIAM1 TUBA1B CD37 GSG1L SLCO6A1 LOXL2 TPBG SYN2 MAPK10 SNX9 SPRR2A ALDH3A2 GPRIN3 NSMAF TLR8 TULP2 ANXA4 MBNL3 SLC22A3
TRO PRG1 IER3 PEBP4 LCN2 LCT BDH2 CLN5 PAX8 GMDS YARS1 HM13 SMPD2 DFFA IFNAR2 TMEM26 TALDO1 HS6ST2 PTPRF ATAD2 CASKIN1 DLX1 ATRX AMER3 THEM4
HIPK2 GHR CD22 CYP11B2 HSPA9 SLC36A3 SDHC SHC4 PDSS1 PTHLH KDM5D HMX3 FCGBP DAAM1 GNG8 MAP4K1 FZR1 HELZ ANGPTL2 ADAM22 KCNE4 PCDHB10 PFDN5 SLC5A4 KRT2
AMACR HBD BOK AMPD2 CYP2E1 SLC4A2 SEMA4D AQP8 BMP2K STK24 JPT1 LIG4 PKP4 PDE9A UCHL3 EIF5A ADAMTSL1 SHC1 GCNT1 LIMK1 TGM4 SPR UCP2 GPR161 PLA2G2A
FBXO5 FABP7 SLC30A4 LPIN1 VGF DUT EMP3 APOC3 MYL5 ZFYVE26 ATP6V1H SLC22A8 FMN1 ENDOG PPP4C PGLYRP3 SCD ARID5B FOXD4 FUCA2 NPPB S1PR2 PGLYRP1 SPAG7 SLC43A2
KIF5B MSTN SNCB KCNN4 TNFRSF25 ZMYND10 SLC5A5 COL12A1 CYLD PLN CEP162 GNL2 ASIC3 SLC29A1 CDC25A S100G SLCO1A2 SGCB TPRG1L CILK1 GLO1 RABGGTA TCEA1 TFCP2 NR2C1
CERT1 PTTG1 NRXN3 CASP5 TRPC5 POLL BAD DYNLT3 TRDN DYNLT1 OS9 LDLRAD4 CACNG3 ADAMTS9 HINT1 H2BC26 ST8SIA2 H2BC18 PPARD

Gene list: eye
An organ of sight; especially: a nearly spherical hollow organ that is lined with a sensitive retina, is lodged in a bony orbit in the skull, is the vertebrate organ of sight, and is normally paired. (BRENDA Tissue and Enzyme Source Ontology, BTO_0000439)
